# KDM2A (lysine demethylase 2A)

Organism: Homo sapiens
Source: ChEA3 tissue library, colon
Content: genes co-expressed with the factor in samples of this tissue

Co-expressed genes (300):
KMT2B, MYO9B, RAPGEF1, CREBBP, ZNF592, BRD4, AKAP17A, BRD2, MAN2A2, PHF1, HIPK1, SETD1B, MLLT6, DENND4B, ARID1A, ATXN1L, SRRM2, RALGDS, MYLIP, GOLGA8A, ASXL1, MCL1, NXF1, RELB, MSL1,
SEMA4D, CIC, DCAF5, TYK2, TUBGCP6, KDM6B, PBX2, MAPKAPK2, TNK2, WDR26, SF1, RELT, PHF2, INPPL1, NFATC2, EML3, ZMIZ2, HECA, ITSN2, CRTC3, SEC16A, PPTC7, KLF2, TAP2, N4BP1,
MAML1, ETS1, HDAC7, SEPTIN9, SKI, CCDC88C, PPP6R1, CDKN1B, NFKBIZ, EHBP1L1, BTN3A1, YPEL5, AKAP8, MADD, ZNF276, FBRS, RNF44, TNFAIP3, KMT2D, MAU2, IQSEC1, KLF6, SIN3B, FAM193B, PACS1,
NFKB2, EDEM1, WDR37, STAT5B, SPEN, UPF1, GIGYF1, PIM1, ZC3H7A, BTN3A3, KLF13, PRRC2B, PREX1, TATDN2, ADD1, ATXN7L3, REXO1, RFX1, POGZ, SYNGAP1, RGCC, ANKRD13A, FBXO11, GABBR1, CARD11,
PI4KA, FLII, CSRNP1, ZNF335, POLG, HSPH1, TET3, MOB3A, IKZF1, DOCK2, FUS, CLK2, PRR12, JMJD7-PLA2G4B, TSPYL2, ICOS, DIAPH1, FOSB, DDX5, OTUD5, SH2B3, RAF1, PLEKHM2, PICALM, UBN1,
SSH2, NOTCH1, PDE7A, EP300, DOCK8, BCL2L11, SLC9A8, RGL2, VPS26B, BRD1, NFATC2IP, JAK3, RBM4, RP11-2C24.9, SFMBT2, TTC31, GOLGA8B, PLK3, FCHSD2, PIK3IP1, PPP1R15B, CSNK1G2, STK4, ARRDC2, PAN2,
CCDC88B, TBC1D9, GRAMD1A, SGSM2, POM121, PLEKHG2, CHD3, TMEM259, RASA2, ARHGEF2, AKNA, CARMIL2, SRSF4, DNAJA4, RASAL3, KSR1, STK10, RUBCN, ARHGAP4, DENND3, PPP1R15A, ARHGEF1, POFUT2, ATP13A1, VAMP2,
EP400, ZNF318, TNFRSF1B, NCOR2, ENTPD4, ZNF862, MBD6, CSK, RUNX3, IQCN, SMG7, ZFP36L1, RNF31, BTK, XPO6, NPIPA1, PRR14, ELMO2, FAM193A, TMC6, JUND, INPP4A, RASA3, ULK1, STAT5A,
RNF19B, SEPTIN6, CNOT6L, PHF10, ARHGEF6, PLCG1, BTG1, MAP3K3, MIDN, TAGAP, NPIPB5, SUPT6H, RP11-206L10.2, UBC, CCNL2, CTDSP2, FNBP4, PIM3, EEIG1, KIF21B, WDTC1, AGO4, JARID2, SKIC2, HCLS1,
GNB1, COTL1, PGS1, CLUHP3, CTBP1, ATP6V1B2, STIM1, PAK2, IFI16, FNBP1, SRCAP, PER1, HIVEP2, CRTC2, CRAMP1, WASF2, FBH1, LENG8, SAMHD1, MRTFA, MAP3K11, PHF8, NPIPB3, PRKCB, PRKACA,
GMEB2, PITPNA, DBNL, SLC25A28, ATG2A, EZH1, SLC35E2B, CDC42SE1, GRIPAP1, WAC, IFNAR2, VAV1, DCAF8, VSIR, CBL, RXRB, EVI2B, ADGRE5, CC2D1B, PSD4, FLOT1, CLCN7, SRSF5, RXRA, AP3D1,
DGKD, TNFAIP2, OTUD1, ATXN7, ATXN2L, P2RY8, SUN2, DNAH1, DNHD1, CBFA2T3, DGKZ, CMTR1, ACAP1, TCF7, ITGAL, BCL6, MICAL1, PTK2B, RNF149, FOXO1, NFKB1, ICOSLG, SRSF7, PLEKHO2, PITPNM2
